# MYC (MYC proto-oncogene, bHLH transcription factor) (part 2 of 9)

Organism: Homo sapiens
Source: UniBind robust binding sites
Method: ChIP-seq peaks with a well-placed motif match, within 1000 bases of a transcription start site; from most of the collection's experiments

Genes with a site, most supported first, continued:
GBE1 LINC02614 AC092903.2 FAM86JP ISY1 ISY1-RAB43 SLC25A36 MBNL1 MFSD1 AC080013.5 ZMAT3 POLN HAUS3 ENSG00000290263 SLC75A1 CPEB2-DT QDPR ANAPC4 SRP72 ENSG00000289393 POLR2B DCK HNRNPD ENSG00000272677 PLAC8
ENSG00000289532 RAP1GDS1 ENSG00000214559 SLC9B1 PPA2 CYP2U1-AS1 MAD2L1 ENSG00000250938 ENSG00000145391 MRPL36 MCIDAS ERCC8 NDUFAF2 CHD1 LOC100289230 HINT1 SHROOM1 VDAC1 AC008608.2 CDKL3 PURA HARS2 HARS1 HMGXB3 TIGD6
PANK3 SFXN1 CDHR2 RAB24 PRELID1 WRNIP1 JARID2 ABT1 USP49 KIAA1586 AL356776.2 PM20D2 PM20D2-AS1 BEND3 AHI1 AHI1-DT TFB1M ACTB ARL4A NT5C3A EEPD1 C7orf25 NSUN5 POR PON2
PTCD1 CPSF4 UFSP1 SERPINE1 SND1 ENSG00000240790 INSIG1-DT MCPH1 MCPH1-DT PCM1 REEP4 FNTA LACTB2 XKR9 ENSG00000285579 LAPTM4B NTAQ1 CYRIB CCDC171 FAM120AOS AOPEP AL157936.1 PALM2AKAP2 PRPF4 CDC26
NR6A1 NUP188 DOLK TOR1A DPP7 PPP2R3B AL732314.6 SLC25A6 ENSG00000238123 ATP7A ENSG00000248503 TIMM8A NAA10 HCFC1 ATAD3A PLEKHG5 TMEM201 MIIP CPLANE2 ENSG00000290096 SH2D5 AL663074.1 HP1BP3 EYA3 SFPQ
RRAGC RRAGC-DT ST3GAL3 ENSG00000236200 RNU5F-1 AL592166.1 SNORD55 BTF3L4 CC2D1B AL513218.2 GNG12-AS1 FUBP1 LMO4 RPAP2 GLMN DNTTIP2 DCLRE1B AP4B1 CHTOP ENSG00000271853 AL162258.2 SHC1 CKS1B FLAD1 ADAM15
SLC50A1 TRIM46 MTX1 STX6 NPL DHX9 ENSG00000287808 ENSG00000273004 TMEM183A DTL INTS7 DEGS1 C1orf35 TBCE LOC124904559 NMT2 OTUD1 AL512603.2 WAC ITGB1-DT ZNF22-AS1 ZNF22 REEP3 PANK1-AS1 FRA10AC1
LDB1 GPAM INPP5A CCDC34 CKAP5 LRP4-AS1 SLC39A13 SLC39A13-AS1 CNOT12 AP000781.1 TIMM10 CDCA5 ZFPL1 POLA2 ENSG00000285816 AP000944.6 RELA RELA-DT YIF1A SLC29A2 DPP3 NDUFV1 NDUFV1-DT NUDT8 UNC93B1
ARAP1 FCHSD2 ARHGEF17 RAB6A AP002770.1 SPCS2 XRRA1 CHORDC1 ENSG00000280367 PANX1 ENSG00000235910 CHEK1 ENSG00000288907 SNX19 NCAPD2 MRPL51 MLF2 HDAC7 FMNL3 BCDIN3D PCBP2 DNAJC14 TMEM198B ENSG00000144785 CNPY2
SLC35E3 LTA4H DRAM1 ALDH1L2 RNF34 SBNO1 MIR8072 ZNF891 ZNF10 ENSG00000256825 SACS ENSG00000186184 PAN3 DLEU2 VPS36 THTPA HECTD1 SRP54 ENSG00000258704 NFKBIA PNN GMFB KTN1-AS1 NAA30 FUT8
ENSG00000276116 ENSG00000289626 AHSA1 VIPAS39 AL118558.3 ENSG00000289482 ATP5MJ GALK2 RSL24D1 STOML1 TLNRD1 ZSCAN2 ENSG00000272888 MIR1469 ARRDC4 SNRPA1 SNRPA1-DT FAM234A AXIN1 WDR90 ENSG00000228201 AMDHD2 TUFM SLC7A5P1 ENSG00000288632
KIF22 ARL2BP AC025287.2 ENSG00000287194 DEF8 AC113189.1 MIR4521 ADORA2B CENPV NT5M SACK1G AATF TADA2A MRPL45 RARA KLHL11 STAT3 LRRC59 TOB1-AS1 COIL ENSG00000286732 ABCA5 SUMO2 TBC1D16 CCDC40
ANAPC11 ALYREF MAFG MILIP NARF NARF-AS2 NDUFV2-AS1 PSMG2 CEP192 ENSG00000266969 ELAC1 ENSG00000267699 TXNL1 BSG THOP1 NCLN MAP2K2 INSR CTXN1 ENSG00000269139 TIMM44 AC010336.8 CARM1 MYO9B HAUS8
NR2C2AP DPY19L3 DPY19L3-DT WDR62 THAP8 CIC SMG9 ZNF296 MBOAT7 TSEN34 ENSG00000267110 ZSCAN22 LOC105372480 ADI1 LOC124907725 ITGB1BP1 CPSF3 LPIN1 LDAH FAM228B PPM1G RHOQ ATP6V1E2 MSH6 SPTBN1
TMEM17 GMCL1 FBXO41 CNNM4 PDCL3 MAP4K4 MAP3K2 MAP3K2-DT TTC21B SP3 AGPS AGPS-DT DNAJC10 PIKFYVE CNPPD1 LRRFIP1 ZCCHC3 FKBP1A ENSG00000274322 MIR6869 PCED1A VPS16 PTPRA MAVS PCNA
MKKS POFUT1 PLAGL2 CBFA2T2 NCOA6 STK4 STK4-DT B4GALT5 SLC9A8 DIDO1 HMGN1 NDUFV3 DIP2A ENSG00000289421 BID PDXP-DT PDXP GTPBP1 RBX1 RPUSD3 ENSG00000289763 ENSG00000288926 LZTFL1 AC099782.2 FYCO1
ARIH2 ARIH2OS NDUFAF3 RHOA TCTA ENSG00000290318 RBM6 ENSG00000272762 ENSG00000163602 TOMM70 LNP1 ALCAM GSK3B-DT FAIM RNF7 ENSG00000285558 DIPK2A GMPS DNAJB11 TBCCD1 ENSG00000290762 LMLN CTBP1 FAM193A FAM86EP
ENSG00000253917 CPEB2 FBXL5 CLOCK ANKRD17 ENOPH1 PYURF PIGY PIGY-DT HERC3 EIF4E AC019131.1 HADH SEC24B SEC24B-AS1 LRBA DCTD LINC02236 ENSG00000250106 ENSG00000288936 WDR41 TBCA ARSK SKIC3 ERAP1
CDC42SE2 RAPGEF6 C5orf24 BRD8 KIF20A SPATA24 NR3C1 RPS14 TNIP1 CLINT1 BOD1 GFOD1 TRIM27 GNL1 PRR3 PPP1R10 MRPS18B CLIC1 MSH5 MSH5-SAPCD1 BRD2 KIFC1 PPIL1 MAD2L1BP SMPD2
PPIL6 HSF2 BCLAF1 LOC124901408 TNFAIP3 PCMT1 SCAF8 LINC03014 LINC03015 CDCA7L RABGEF1P1 AC211476.2 FZD9 BAZ1B MIR4651 CASD1 NAPEPLD ENSG00000004866 ZNF800 AHCYL2 CNOT4 ZC3HAV1L RHEB LINC01003 ERI1
RNF170 MIR4469 MYBL1 LINC01607 NBN TMEM64 PLEKHF2 SLC25A32 DCAF13 MINCR PLEC HGH1 ZNF517 ZNF7 APTX CHMP5 ATOSB GRHPR PTAR1 ZFAND5 ENSG00000288865 NAA35 FAM120A PTBP3 SURF4
STKLD1 UBAC1 TRAF2 MIR4479 FBXW5 SLC25A5 SLC25A5-AS1 NKRF ENSG00000289864 HPRT1 HTATSF1 PLEKHN1 SSU72-AS1 SSU72 GNB1-DT KLHL21 CAMTA1 SLC25A33 CTNNBIP1 SZRD1 CROCCP2 PITHD1 ELOA-AS1 HMGN2 AL512408.1
ADPRS ATP6V0B ENSG00000285649 RPS8 PARS2 CCN1 KYAT3 RBMXL1 LOC101928718 CSDE1 VPS45 ENSG00000285184 THBS3 RUSC1 RUSC1-AS1 NAXE UAP1 ENSG00000259788 PRRC2C SLC30A1 TGFB2 ENSG00000232480 EPRS1 IARS2 SRP9
GALNT2 SNORA14B KLF6 ENSG00000288755 PRKCQ PRKCQ-AS1 MARCHF8 ADO ZMIZ1-AS1 TNKS2 TNKS2-DT TM9SF3 LCOR PLEKHA1 FAM53B PTDSS2 RRP8 ILK AC091564.2 PSMA1 CYP2R1 ARL14EP ARL14EP-DT QSER1 MTA2
ENSG00000269038 KAT5 CFL1 ENSG00000255517 RBM4 RBM4B FAM86C2P AASDHPPT KBTBD3 SLC37A4 HYOU1 OAF TBCEL DCPS TIRAP-AS1 ZBTB44 LPCAT3 GXYLT1 PPHLN1 SMAGP CSAD ZNF740 TIMELESS BAZ2A STAT6
YEATS4 LINC02453 CORO1C MVK MMAB IFT81 ARPC3 PPTC7 PRKAB1-AS1 PRKAB1 LOC128125816 PXMP2 POLE GOLGA3 ENSG00000279135 EEF1AKMT1 CDK8 TRIM13 MIR3613 TDRD3 BORA MZT1 TM9SF2 HNRNPC PNN-AS1
LRR1 VCPKMT PYGL ERO1A DDHD1 DDHD1-DT SNAPC1 MIDEAS MLH3 FOXN3 PPP4R3A SLTM ICE2 RORA-AS1 SMAD3 RNU6-1 HEXA HEXA-AS1 ENSG00000260729 ADPGK ADPGK-AS1 UBE2Q2 TSPAN3 POLR3K SNRNP25
NME4 TSR3 GNPTG SPSB3 NUBP2 GFER NTHL1 TSC2 KREMEN2 LOC124900372 HAPSTR1 SMG1 SYT17 DCTPP1 SRCAP SRCAP-AS1 SETD1A AC135048.3 ZNF668 ABCC12 FTO VPS9D1-AS1 MC1R TIMM22 PIMREG
PHF23 GABARAP ENSG00000279641 ENSG00000277108 FLCN ENSG00000264187 AC124066.1 MIR193A COPRS EPOP BCAS3 NUP85 CBX2 ACTG1 WDR45B ENSG00000279613 THOC1 ENSG00000263884 LPIN2 NDUFV2 ENSG00000265257 ENSG00000288939 RMC1 IMPACT INO80C
ENSG00000267140 ENSG00000289891 ME2 MBD2 PHLPP1 POLRMT RNF126 GPX4 TCF3 ZNF57 TLE6 DOHH APBA3 MRPL54 TIPE1 KHSRP ZNF317 AC114271.1 RAVER1 DNAJB1 AKAP8 RAB8A AC010504.1 GRAMD1A PAFAH1B3
PRR19 CLASRP EML2-AS1 PPP2R1A MYADM AC093904.1 ADCY3 SULT6B1 CEBPZOS RPS27A CLHC1 ANXA4 DGUOK DCTN1 POLE4 ACTR1B TMEM131 LIMS1 WDSUB1 MAP3K20 C2orf69 LOC101927687 CLK1 ABCB6 ATG9A
ASB1 COPS9 ENSG00000233806 SRXN1 NSFL1C ATRN DSTN DTD1 UQCC1 ACTR5 ZHX3 RNF114 UBE2V1 RBM38 VAPB AL357033.3 ARFRP1 ZGPAT USP16 AF129075.2 HLCS-AS1 DYRK1A AP001437.2 TRAPPC10 COMT
SNAP29 PI4KA PPM1F ENSG00000224086 CABIN1 NF2 MYH9 SLC25A17 TUBGCP6 ENSG00000288871 PPP6R2 ENSG00000144455 ATG7 IQSEC1 UBE2E1 ENSG00000288717 CCDC51 TMA7 MON1A TEX264 LOC124906237 NISCH SCAANT1 KBTBD8 AC020655.1
TRMT10C CHCHD6 PCOLCE2 PFN2 RAP2B AC117394.2 ENSG00000289885 GFM1 GNB4 TMEM44 ENSG00000229334 XXYLT1 TNK2 RPL35A CTBP1-DT ENSG00000249673 BLOC1S4 WDR1 CCNI ENSG00000289496 SMARCAD1 SMARCAD1-DT SAP30-DT EXOC3 ENSG00000221990
CLPTM1L ENSG00000286388 DNAJC21 NNT ENSG00000248092 MTREX DHX29 ENC1 HMGCR AC008897.2 RFESD FNIP1 ENSG00000273217 ENSG00000279584 CDC25C ETF1 ENSG00000289155 LOC124900193 MIR6831 SLC36A1 DUSP1 ATP6V0E1 H4C8 ENSG00000289447 GPSM3
SRSF3 ABCC10 ELOVL5 SENP6 WASF1 CDC40 SLC60A2 SLC60A2-DT DCBLD1 SF3B5 PPIL4 LOC115308161 TCP1 QKI IL6 KBTBD2 CCT6A PSPH ENSG00000291153 PMS2P4 STEAP1 ENSG00000105793 ENSG00000280440 ANKIB1 KRIT1
ENSG00000285953 ENSG00000289027 SDHAF3 ATP5MF ATP5MF-PTCD1 SRRT SYPL1 BCAP29 AC004839.2 ST7-OT4 ING3 IMPDH1 SMKR1 FMC1 FMC1-LUC7L2 ATP6V1B2 GPAT4 ENSG00000253133 HOOK3 CSPP1 COPS5 TMEM70 WWP1 RBM12B RBM12B-DT
RBM12B-AS1 AZIN1 ENSG00000289653 ENSG00000253320 OXR1 AC016405.2 ZHX2 ENSG00000272384 TMEM65 TSNARE1 GLI4 SCRIB VPS28 RIC1 INCR1 GNE PTCH1 MSANTD3 PHF19 TBC1D13 AL161785.2 WDR5 ENSG00000273249 SAPCD2 STS
PUDP MIR4767 ZDHHC9 UTP14A LZIC NMNAT1 AL357140.2 ENSG00000186301 UBR4 EMC1-AS1 PINK1 MIR6084 ECE1 CCDC24 DYNLT4 UROD GPBP1L1 EPS15-AS1 HSD52 AGL LAMTOR5 LAMTOR5-AS1 RNU2-17P CERS2 DAP3
YY1AP1 IFI16 IGSF9 COP1 ENSG00000236021 RO60 C1orf53 ENSG00000203709 PACC1 AC092803.4 AC092803.1 BATF3 NTPCR LARP4B NET1 SEPHS1 ENSG00000289585 DNAJC1 BMI1 ENSG00000254635 ZNF37A ENSG00000283930 ARHGAP22 ERCC6 UBE2D1
MARVELD1 ABLIM1 NANOS1 LINC03036 GRK5 NAP1L4 TRIM66 RPL27A MICAL2 TCP11L1 PDHX APIP ZNF408 ARHGAP1 CELF1 ENSG00000256196 INCENP AP002793.1 TAF6L AP001160.2 MRPL49 FAU NEAT1 ENSG00000290057 FAM86C1P
ENSG00000291186 STARD10 ATG16L2 RELT PICALM DIXDC1 SIK3 AP000936.1 ST3GAL4 ZBTB44-DT ENSG00000272921 ENSG00000111671 RPL13P5 M6PR BCAT1 ENSG00000255921 CCDC91 AC022364.1 ERGIC2 SINHCAF DNM1L PUS7L IRAK4 COX14 AC074032.1
LIMA1 SPRYD3 AAAS RASSF3 TBC1D30 RAP1B ENSG00000289173 CPSF6 FAABTP WASHC4 PLA2G1B RILPL2 ATP6V0A2 NCOR2 ENSG00000256632 CHFR ENSG00000236617 BRCA2 ZAR1L PDS5B KBTBD6 KBTBD6-DT MED4 RCBTB1 OBI1
TPP2 LIG4 ARHGAP5 ENSG00000258655 RN7SL1 KLHDC2 YLPM1 VRK1 BAHD1 LOC105370791 DUT DUT-AS1 ENSG00000259347 PARP6 HMG20A LOC128071545 BTBD1 MIR4515 TICRR MAPK8IP3 NAA60 LINC01569 DNAJA3 CARHSP1 TXNDC11
RRN3 ENSG00000260735 GPRC5B GGA2 SGF29 AC020765.2 KCTD13 ZNF747 PHKG2 BCKDK ZNF843 HEATR3 ENSG00000259843 RPGRIP1L MT2A ENSG00000260851 PDPR VAC14 PSMD7 PSMD7-DT WDR59 ADAT1 COTL1 PAFAH1B1 CAMKK1
RABEP1 RNF227 SNHG29 POLDIP2 VMA12 ENSG00000258924 BLTP2 AC023389.1 AC003101.2 DUSP14 SYNRG AC243585.2 ENSG00000228782 ENSG00000291120 SPOP ANKRD40 TEX2 C17orf58 WBP2 TRIM65 AC087289.2 SS18 RNF125 ENSG00000263917 ZCCHC2
ARID3A ARHGAP45 PIAS4 UBXN6 AC011498.1 FEM1A AC005523.1 UHRF1 HSD11B1L ALKBH7 PPAN PPAN-P2RY11 CALR ADGRE5 GIPC1 CHERP AC008764.6 GDF15 ELL UBA2 LOC124904695 ZNF181 AC020910.5 ENSG00000269303 KMT2B
SIPA1L3 WDR87 TMEM91 ZNF574 ENSG00000289115 DEDD2 ENSG00000267348 SYMPK PNKP ZNF331 ENSG00000228323 ZNF580 ZNF581 ZBTB45 BABAM2 RBKS PRKD3 PRKCE UGP2 VPS54 MRPL53 RNF149 GCC2-AS1 WDR33 POLR2D
FAM168B PRKRA PJVK NAB1 STK17B TMEM237 AC007279.2 RPE IKZF2 AC079610.1 BARD1 SNHG31 TMBIM1 AC016999.1 ENSG00000274949 KIF16B MAPRE1 EDEM2 MTCL2 RBL1 AL136172.1 PLCG1 PLCG1-AS1 CTSA PCIF1
AL162458.1 NCOA3 ARFGEF2 DPM1 MOCS3 FAM217B PPP1R3D ADRM1 DNAJC5 MICAL3 MICALL1 SGSM3 MAPK12 SCO2 TATDN2 SEC13 VGLL4 AZI2 ZCWPW2 ENSG00000283563 CMTM7 ACVR2B ACVR2B-AS1 SS18L2 ENSG00000164053
AC134772.1 NCKIPSD PHF7 BAP1 THOC7 SHQ1 ZDHHC23 B4GALT4 HACD2 ENSG00000239523 RYK U2SURP DHX36 ENSG00000289409 PHC3 SENP2 MAEA UVSSA MXD4 ADGRA3 DCUN1D4 SRD5A3-AS1 TMEM165 RCHY1 THAP6
CNOT6L COQ2 C4orf36 KLHL8 NUDT9 FAM13A OTUD4 SH3D19 NEK1 RAI14 AC025754.1 NIPBL NIPBL-DT OXCT1 GPBP1 PIK3R1 AC010273.2 CCNB1 CCDC125 MCCC2 SCAMP1 SCAMP1-AS1 ATG10 EIF4EBP3 GNPDA1
WWC1 ENSG00000271361 ENSG00000288612 TMEM170B SIRT5 GMNN BTN3A2 TUBB PFDN6 WDR46 TRAM2 TRAM2-AS1 CILK1 PNRC1 USP45 CEP85L ENSG00000237499 FUCA2 KATNA1 AL117344.2 ZDHHC14 SYNJ2 ERMARD DYNLT2 PDCD2
MAFK RPA3 COXFA4 AC007029.1 MALSU1 LSM5 MTERF1 LOC112267986 PRKRIP1 SLC37A3 AC010973.1 GALNT11 Metazoa_SRP PAXIP1 RBM33 RBM33-DT AC009403.2 PPP1R3B ENSG00000248538 ENSG00000269954 PSD3 BPNT2 RAB2A Y_RNA WWP1-AS1
MTDH ENSG00000246263 LOC101927245 LRP12 DSCC1 DEPTOR ENSG00000245330 ENSG00000253720 TRAPPC9 KANK1 BRD10 MIR4665 UHRF2 DNAJA1 RNF38 EXOSC3 VPS13A VPS13A-AS1 UBQLN1 UBQLN1-AS1 ENSG00000158169 ECPAS SNX30 ENSG00000288873 NELFB
TCEANC CLTRN ENSG00000285602 CA5BP1 WDR45 HUWE1 AMMECR1 HAUS7 PER3 MTHFR PLOD1 SPEN SPEN-AS1 MICOS10 MICOS10-DT ENSG00000270136 ELOA GALE PAQR7 FAM76A AL020997.5 SRSF4 C1orf216 LSM10 INPP5B
NDUFS5 ZMYND12 PPCS BTBD19 ENSG00000290041 TUT4 MAGOH MAGOH-DT MRPL37 CYB5R5 DHCR24 ENSG00000233203 AC096536.2 FGGY JAK1 DNAI4 ENSG00000289394 SPATA1 GNG5 TMEM167B TMEM167B-DT S100A11 JTB JTB-DT PMVK
AL451085.1 SCAMP3 DCAF8 DCAF8-DT EDEM3 TPR ODR4 UCHL5 UBE2T KCTD3 TRIM11 ADSS2 NSUN6 AL160291.1 CCNY SLC25A16 AP3M1 ZDHHC16 EXOSC1 SLK ENSG00000289744 LOC102724351 CTBP2 LRRC27 AP2A2
DENND5A GALNT18 SERGEF HIPK3 SLC35C1 PHF21A ARFGAP2 RTN3 NAA40 ENSG00000278144 LTBP3 SF3B2 ZDHHC24 ACTN3 CHKA ENSG00000255236 FADD TIMM8B SDHD ENSG00000255292 ZPR1 PAFAH1B2 ENSG00000254678 BCL9L TM7SF3
KLHL42 MANSC4 RACGAP1 ENSG00000289154 NAB2 DDIT3 MIRLET7I LINC01465 AC135279.4 SOCS2 SOCS2-AS1 NDUFA12 METAP2 GAS2L3 CHPT1 HCFC2 GLT8D2 FBXO21 RAB35 RAB35-AS1 SPPL3 BRI3BP MIPEPP3 LOC101928764 INTS6-AS1
INTS6 UGGT2 TEX30 CARS2 ING1 ARHGEF7 SUPT16H MRPL52 GPHN PALS1 PCNX1 AK7 TRAF3 BRF1 TEX22 UBE3A FAN1 LPCAT4 OIP5-AS1 TUBGCP4 ZSCAN29 PDIA3 CATSPER2P1 SORD ZNF280D
RNU5B-1 PEAK1 MEX3B ZNF710 NGRN ENSG00000275674 ENSG00000288872 NPRL3 ENSG00000277142 CAPN15 TIGD7 ZNF75A UBALD1 ERI2 UQCRC2 AC092119.2 PAGR1 ENSG00000261459 NFATC3 IST1 USP10 GSE1 FBXO31 CENPBD1P AFG3L1P
MIR212 MIR132 MINK1 WSB1 MIR4522 EFCAB5 ENSG00000289110 THRA ENSG00000287644 CNTD1 COA3 GJC1 BPTF AC005332.4 ENSG00000290793 TSEN54 SPIRE1 PIAS2 KATNAL2 MBD1 KDSR KDSR-DT MOB3A IZUMO4 GADD45B
MFSD12 AC005786.2 MICOS13 LDLR DHPS ENSG00000285589 NFIX MED26 ENSG00000141979 TMEM38A SSBP4 COPE DDX49 CCNE1 NUDT19 ENSG00000267475 ENSG00000280194 LINC00665 ZNF180 PVR PPP5C BBC3 ZNF8-ERVK3-1 ZNF8-DT ZNF8
TRAPPC12 RDH14 TMEM214 FEZ2 PRKD3-DT MTA3 EML6 RTN4 ENSG00000289943 ACTR2 ENSG00000273763 INO80B INO80B-WBP1 ST3GAL5 ZNF514 NCAPH ANKRD39 CKAP2L ICA1L ANKZF1 SEPTIN2 LINC01730 ABHD12 ID1 ENSG00000289875
CHMP4B ZNF341-AS1 SPAG4 MROH8 RPN2 BLCAP AL109614.1 SLC35H1 LOC124904917 TCFL5 MRPL39 AP001437.1 CBX6 POLDIP3 Z93241.1 RNU12 TRMU THUMPD3-AS1 TAMM41 GPD1L TRAK1 SACM1L ENSG00000230530 CCDC12 PRKAR2A
PRKAR2A-AS1 WDR82 SPCS1 SFMBT1 ENSG00000280417 AC097015.1 ABHD6 FAM86DP LINC02018 TFG AC128687.2 WDR5B ENSG00000242531 WDR5B-DT H1-10 ATR U2SURP-AS1 RPL29P34 ACTL6A IGF2BP2 LINC02482 MRFAP1L2 CC2D2A RELL1 CHIC2
ENSG00000287534 AFF1 METAP1 ELOVL6 ANK2 UGT8 UFSP2 CFAP96 OTULIN OTULIN-DT ENSG00000248668 FBXO4 PELO-AS1 IPO11 CENPH ENSG00000280187 PTCD2 DTWD2 UBE2B ENSG00000273345 ENSG00000120709 CYSTM1 TMCO6 ENSG00000289970 GM2A
NSD1 LINC01600 LINC02521 RANBP9 ENSG00000271888 DEK LINC00240 ENSG00000287966 PPP1R11 TRIM39 HCG18 ENSG00000270604 GTF2H4 ENSG00000288473 VARS2 SNHG32 CUTA ZBTB9 ENSG00000274259 ZNF76 SDHAF4 PNISR ENSG00000228506 STX7 MAP3K5
VTA1 NMBR HIVEP2 AIG1 FBXO30 EPM2A-DT EZR AL354892.2 LFNG KDELR2 ENSG00000290835 BBS9 ANLN H2AZ2 BUD23 DNAJC30 ARPC1A ENSG00000284292 LOC105375421 PMS2P1 ENSG00000272752 ENSG00000290682 PLOD3 CAV1 ST7-AS1
SLC35B4 AGAP3 PAXIP1-DT HTR5A ESYT2 TNFRSF10B TNFRSF10B-AS1 KAT6A SGK3 HEY1 AP002982.2 RNF19A RRM2B NDRG1 MAF1 CAAP1 NDUFB6 DCAF12 ENSG00000291061 CDK20 ANKS6 SNX30-DT ASTN2 SLC2A8 CERCAM
C9orf78 USP20 PRRC2B VAV2 LINC02846 EHMT1 ARRDC1-AS1 TXLNG RPGR ZNF280C TREX2 EMD NPHP4 GPR157 CLCN6 BX284668.6 ENSG00000290122 HSPG2 AUNIP AL033528.2 CEP85 LITATS1 ZC3H12A MIR6732 P3H1
C1orf50 ENSG00000283580 KIF2C NASP ENSG00000289407 EPS15 DNAJC6 PKN2 PKN2-AS1 ALG14 SARS1 PSMA5 MOV10 AL358472.3 ASH1L RGL1 RNF2 CAMSAP2 SLC41A1 ENSG00000286619 C1orf74 TAF1A TAF1A-AS1 ENAH ENSG00000272562
H2AC25 H2BC26 NUP133 ENSG00000223635 PGBD5 LOC124904544 CHML WDR37 TRDMT1 VIM SVIL ZEB1-AS1 PARD3 ENSG00000271335 ZNF37BP CSGALNACT2 CSGALNACT2-DT RHOBTB1 LOC107984236 SGPL1 ENSG00000289738 INPP5F FAM24B C10orf88B OAT
ABRAXAS2 AL731577.2 ENSG00000289280 AL157888.1 NAV2 LOC101929918 ACCS CRY2 MARK2 FKBP2 RIN1 KMT5B FAM168A GAB2 CEP57 BIRC3 UBE4A DDX6 AP004609.3 HYLS1 GSEC TPI1 LRRC23 PEX5 AC018653.1
MGST1 AC009511.2 SLC38A1 RHEBL1 PRPF40B RARG CALCOCO1 NUP107 LOC100507250 PARPBP RBM19 SPRING1 RNFT2 ENSG00000286493 DENR SUGT1P3 LRCH1 ENSG00000176124 ENSG00000275559 ENSG00000276089 DHRS12 ENSG00000231856 TMTC4 PCID2 LOC107984643
DHRS1 NOP9 ENSG00000214900 EVL YY1 TUBGCP5 GPR176 GPR176-DT RAD51 RAD51-AS1 TP53BP1 MAP1A LINC03065 RPS27L HERC1 DENND4A FAM219B IDH3A DECR2 RHOT2 STUB1 ANTKMT ENSG00000289222 ENSG00000263212 PAM16
UBN1 GLYR1 REXO5 NSMCE1 NSMCE1-DT DNAJA2 DNAJA2-DT LONP2 NLRC5 USB1 ZNF319 E2F4 NUTF2 SLC7A6 PDF WWP2 ST3GAL2 MLKL ACSF3 CRK MNT LINC03146 ENSG00000290928 PIP4K2B MSL1
EIF1 EZH1 MAPT TBKBP1 MTMR4 TRIM37 LOC124904039 TUBD1 RPS6KB1 AC005972.3 PRKAR1A MRPS7 GGA3 RHBDF2 ENSG00000279886 VAPA TUBB6 OSBPL1A ZNF24 CTIF TCF4 CDC34 ZNF558 MBD3L1 AC008734.2
FBXL12 ICAM5 LSM14A AC092295.1 ZNF260 ZNF567 ENSG00000225975 CATSPERG TSLIG3C ACTN4 CCDC97 LOC105372401 SIX5 IRF2BP1 LENG8 LENG8-AS1 SLC66A3 PREB CCDC121 GPN1 VRK2 AC068193.1 GFPT1 TEX261 LOC105374796
ENSG00000258881 ALMS1 ENSG00000285068 DUSP11 DOK1 CHMP3 RNF103 LOC124900516 TXNDC9 RBM43 STK39 CHROMR MYO1B MYO1B-AS1 SATB2 ABI2 XRCC5 ENSG00000290093 TRIP12 FBXO36 SCLY FARP2 TRIB3 AL035420.1 UBE2C
PEDS1-UBE2V1 PEDS1 BCAS4 APP APP-DT CCT8 PFKL SUMO3 SLX9 LINC01547 DGCR6L AC007663.3 CRKL SDF2L1 TFIP11 TFIP11-DT MYH9-DT ENSG00000184068 CAPN7 COL6A4P1 DPH3 OXNAD1 UBE2E2 SETD2 ENSG00000227398
ELP6 KCTD6 AC116036.2 MAGI1 CD47 TIMMDC1 ENSG00000272662 RABL3 GTF2E1 PARP9 DTX3L TOPBP1 ENSG00000291042 GK5 MBNL1-AS1 MYNN VPS8 AC112907.1 RNF168 PIGX CEP19 RNF4 STX18 STX18-AS1 FAM86KP
NOA1 SEPTIN11 ENSG00000289586 ABRAXAS1 MTTP TRMT10A PLA2G12A ENSG00000288913 ZFR ADAMTS6 SERINC5 REEP5 IRF1 ANKHD1 ANKHD1-DT ENSG00000254333 THG1L GRK6 FAM193B ENSG00000272459 MIR4638 ENSG00000237786 C2 ZBTB12 SYNGAP1
AL136131.3 GSTA4 RN7SK LMBRD1 TBC1D32 SHPRH BRAT1 RNF216P1 TMEM106B IGF2BP3 FKBP9 POLM CRCP ENSG00000290090 HSPB1 ZP3 LINC03009 CYP51A1 CYP51A1-AS1 CDK6-AS1 GIGYF1 SRPK2 ATXN7L1 KDM7A KDM7A-DT
LOC128092247 PRKAG2 LMBR1 ERICH1 PRAG1 SLC25A37 EXTL3 RPL30 ENSG00000288752 COX6C AC105328.1 AC134682.1 SHB KLF9 GOLM1 ANP32B TGFBR1 DNAJC25 DNAJC25-GNG10 LRRC37A5P TRIM32 RAB14 DENND1A RAPGEF1 EDF1
C8G DPH7 GTPBP6 EIF1AX MBTPS2 ZFX ZFX-AS1 SNX12 CSTF2 ENSG00000289923 SLC25A43 THOC2 VMA21 AF274853.1 SLC66A1 AKR7A2 CAPZB PUM1 ZMYM1 AGO3 AL139286.2 HECTD3 CMPK1 HS2ST1 GTF2B
ZNF326 TGFBR3 DIPK1A CDC14A DPH5 DPH5-DT DDX20 CD58 BOLA1 AL590133.1 PSMD4 ENSG00000289935 DARS2 CENPL GLUL PPFIA4 DUSP10 ENSG00000289602 PYCR2 ENSG00000255835 PSEN2 CDC42BPA GNPAT FSAF1 OPN3
AL133390.1 DESI2 DCLRE1C ARL5B COMMD3 COMMD3-BMI1 EPC1-AS1 ENSG00000226386 JMJD1C VPS26A PALD1 IFIT5 XPNPEP1 CASP7 NSMCE4A EDRF1 EDRF1-DT AL158835.2 PWWP2B CD151 ZNF195 ENSG00000254791 CSTF3 CSTF3-DT PTPMT1
CPSF7 SDHAF2 ENSG00000256591 FADS3 LOC114841035 ENSG00000289883 RCE1 GSTP1 PDE2A PDE2A-AS1 NDUFC2 NDUFC2-KCTD14 DLG2 TMEM126B FAM76B CUL5 AP003307.1 PIH1D2 NKAPD1 VPS11 LOC124902769 CCDC15 CCDC15-DT ETS1 MIR6090
DCP1B AC005342.1 DDX47 GPRC5A INTS13 FGFR1OP2 CPNE8 KIF21A PFKM CCNT1 SMARCD1 PAN2 LOC128125814 SLC16A7 METTL25 CCDC59 SNRPF SNRPF-DT ISCU ENSG00000289311 MLEC P2RX4 RILPL1 CCDC92 ZNF664
ENSG00000274874 MTMR6 NUP58 AL590787.1 USPL1 UFM1 LINC00571 AL162713.2 ENOX1 AL162713.1 DIS3 PIBF1 COMMD6 DNAJC3 DNAJC3-DT ENSG00000203441 ARGLU1 ENSG00000272274 AL353704.1 ATP11A ENSG00000274922 UPF3A PIP4P1 CDH24 HEATR5A
HEATR5A-DT ZFP36L1 ENSG00000275630 PNMA1 PTPN21 BTBD7 UNC79 DICER1 DICER1-AS1 AL160313.1 KLC1 PACS2 HAUS2 LRRC57 ENSG00000285942 RFX7 KIF23-AS1 ETFA ZFAND6 SNHG21 AC105339.6 POLG POLG-DT MSRB1 TNFRSF12A
CLDN6 MIR193BHG ITPRIPL2 ENSG00000261427 CDIPT CDIPTOSP AC120114.2 ZNF764 VKORC1 ENSG00000255439 AKTIP KATNB1 KIFC3 CBFB TRADD MTSS2 GLG1 ZNF778-DT ZNF778 ANKRD11 RPL13 MYO1C INPP5K PITPNA-AS1 ENSG00000289453
AC104564.4 LOC105371749 SOCS7 ENSG00000278954 MAP3K14 WIPI1 COG1 USH1G OTOP2 MIF4GD MIF4GD-DT TRIM47 CBX8 RENO1 CENPX CCDC57 CYBC1 AC132938.6 GNAL ESCO1 TPGS2 KIAA1328 NEDD4L CTDP1 CTDP1-DT
AC068473.5 CSNK1G2 ZNF77 PTPRS ENSG00000289543 ICAM4-AS1 ENSG00000167807 FDX2 JUNB STX10 PKN1 SMIM7 ENSG00000268790 MAST3 UQCRFS1 UQCRFS1-DT NFKBID CAPNS1 DPF1 SIRT2 NFKBIB SERTAD3 PPP1R37 ENSG00000142539 ENSG00000267905
SYT5 COLEC11 ID2-AS1 ID2 SMC6 GEN1 LAPTM4A ENSG00000223734 PFN4 ASXL2 SELENOI LCLAT1 RASGRP3 EPCAM MSH2 MDH1 WDPCP LINC01816 SNRPG AUP1 HTRA2 CNOT11 TMEM87B AC093675.1 FMNL2
AC006460.2 SLC39A10 FTCDNL1 CTDSP1 USP37 CNOT9 NHEJ1 MIR1244-1 CAPN10 CAPN10-DT CSNK2A1 STK35 SNRPB2 AL034428.1 NORAD DLGAP4 SS18L1 PPDPF ENSG00000273154 OPRL1 RGS19 BTG3 MCM3AP YBEY KLHL22
XBP1 Z93930.2 MORC2 TUG1 DRG1 PHF5A RRP7A TSPO BRD1 ALG12 CRELD2 DENND6B CRBN LOC124906209 OGG1 NR2C2 FGD5-AS1 OXSR1 SCN5A ULK4 ENSG00000289558 PFKFB4 CISH TWF2 RPP14
HTD2 PTPRG SUCLG2 SUCLG2-DT ENSG00000242759 EAF2 IQCB1 SEC22A NUDT16-DT RASA2 HPS3 LINC00881 NMD3 EIF4A2 AC112907.3 DYNLT2B TM4SF19-AS1 ENSG00000272741 DLG1 DLG1-AS1 ATP5ME MYL5 TACC3 TMEM129 RFC1
FIP1L1 ENSG00000282278 MTHFD2L AC093677.2 NUP54 ENSG00000286074 FAM47E HPSE HELQ MRPS18C FAM241A SPRY1 RAB33B RAB33B-AS1 PRMT9 DAP DAP-DT SUB1 SLC1A3 RPL37 PAIP1 MRPS30-DT DEPDC1B ENSG00000287434 ENSG00000288741
FBXL17 ENSG00000286503 STARD4-AS1 APC SNX2 LMNB1-DT ISOC1 AFF4 AFF4-DT MACROH2A1 AC026691.1 ENSG00000289267 SRA1 ANXA6 CREBRF LINC01962 ENSG00000250222 GMDS GMDS-DT BPHL ENSG00000285639 KDM1B AL512380.2 H2BC6 ENSG00000283064
PSMB9 ITPR3 BLTP3A ANKS1A CUL7 EFHC1 FAM135A FAM135A-AS1 IBTK HACE1 ENSG00000271099 OSTM1 TBP RBAK RBAK-RBAKDN ZNF316 SNX13 ENSG00000279048 TOMM7 ENSG00000286703 NOD1 YAE1-DT YAE1 BCL7B SRI
AC003991.1 ORC5 ENSG00000273596 ENSG00000288635 CHCHD3 RNU6-92P CALD1 XRCC2 RAB11FIP1 ASH2L BAG4 LSM1 HGSNAT TGS1 TMEM68 ENSG00000251396 OSGIN2 YWHAZ ASAP1 CYC1 ZDHHC21 FOCAD STOML2 TPM2 ENSG00000255872
C9orf40 ENSG00000203321 NFIL3 AL590705.1 ENSG00000254483 SUGT1P4-STRA6LP XPA NANS CT70 ZNF79 TOR2A SLC27A4 ODF2 TOR4A NSMF SMS SYP SPIN4 LAS1L TMEM187 CCNL2 MIB2 ALDH4A1 USP48 PNRC2
TRNAU1AP ZMYM6 ENSG00000271741 MAP7D1 PGM1 ENSG00000288804 ACADM ENSG00000230863 MCOLN2 PTBP2 KCNC4 RSBN1 AL137856.1 DENND4B ARHGEF2 PEA15 DUSP12 BLZF1 NME7 PRDX6 QSOX1 KDM5B ENSG00000288674 IL15RA AL844892.2
ENSG00000271880 ENSG00000272734 AL136982.7 SLC35G1 PIK3AP1 PGAM1 FBXL15 TRUB1 PRDX3 BCCIP UROS BNIP3 RIC8A AP006621.1 CTSD AC068580.1 ENSG00000250644 ENSG00000289518 LOC124902629 ENSG00000289919 PDE3B AC116021.1 TMEM258 FEN1 MIR611
INTS5 UBXN1 KLC2 LOC124902694 ALDH3B1 SLC36A4 YAP1 DYNC2H1 ALKBH8 EXPH5 PTS USP28 FBXL14 SCNN1A LTBR LRP6 ETFBKMT AMIGO2 SHMT2 AC137834.2 COXFA4L2 TSFM LRIG3 LRIG3-DT RAB21
IKBIP NFYB TXNRD1 CKAP4 CRY1 AC078929.1 TCTN1 UNC119B RFC3 RGCC WDFY2 TBC1D4 GGACT ENSG00000289594 RN7SL3 PIGH SLC39A9 ERH BBOF1 ENTPD5 FOXN3-AS1 ENSG00000275198 DDX24 IFI27L1 CCDC85C
MIR4716 ADAM10 ENSG00000286897 HACD3 MAP2K1 KIF23 CSK MAN2C1 ENSG00000260274 ADAMTS17 PCSK6 RAB40C PKMYT1 EEF2KMT ENSG00000260352 ATXN2L SEPHS2 ENSG00000245694 DYNC1LI2 DYNC1LI2-DT PLEKHG4 HSD11B2 AC009061.1 ATP6V0D1 ATP6V0D1-DT
THAP11 DUS2 DDX28 CMC2 CENPN ENSG00000286221 CDT1 ENSG00000200084 VPS53 SMG6 RNF167 SLC25A11 SPAG7 GPS2 PLSCR3 SPECC1 NEK8 FLOT2 AC024267.6 NSRP1 AC104984.2 hsa-mir-423 MIR423 MIR3184 MYO1D
MYO1D-DT PEX12 LASP1 MLX CCDC43 ENSG00000279879 KANSL1 TANC2 CYB561 GAA LRRC45 TYMS ENSG00000176912 NPC1 MAPRE2 SLC66A2 TPGS1 ENSG00000266933 ZNF554 GNA11 CACTIN MCOLN1 S1PR2 CDC37 MIR1181
ZNF653 ENSG00000267477 C19orf53 AC008686.1 TPM4 SLC35E1 LOC105372295 SLC27A1 UPF1 TMEM161A CEBPA-DT ZNF527 FBXO17 AC011455.6 AXL LIG1 ZSWIM9 LENG9 ZNF544 ENSG00000283515 ZNF324 EIPR1 HPCAL1 ADGRF3 OST4
ZNF512 ENSG00000259080 EML4 EML4-AS1 KCNG3 PREPL CAMKMT CHAC2 LOC107985767 ENSG00000289855 EHBP1 TGOLN2 ENSG00000290110 ZNF2 ENSG00000289685 INPP4A PTPN18 PLEKHB2 MCM6 EPC2 BMPR2 AC080075.1 ARPC2 CDC25B PRNP
CRLS1 MCM8-AS1 RRBP1 LINC01431 PRELID3B PSMA7 AL357033.1 PAXBP1 IFNAR2 SLC5A3 MRPS6 ENSG00000272657 SEPTIN5 SEPT5-GP1BB GNAZ MIF TPST2 TXN2 TST SELENOO TRABD-AS1 BTD ENSG00000223791 AC092053.2 SLC25A20
QRICH1 ENSG00000290315 TASOR CGGBP1 DUBR TXNRD3 RNA5SP146 TRIM59 TRIM59-IFT80 SKIL EIF5A2 AC061708.1 OPA1 EEF1A1P23 LINC02026 RUBCN ENSG00000289201 CRACD ANTXR2 PPP3CA AFG2A NUDT6 HSPA4L SCLT1 C4orf33
TBC1D9 ENSG00000273472 SMAD1 WWC2 WWC2-AS2 CDKN2AIP IRF2 IRF2-DT AC099343.4 ANKRD31 ZBED3-AS1 AC123595.1 AC123595.2 STARD4 ENSG00000197536 ENSG00000283782 C5orf15 PITX1 SIL1 RELL2 AC008641.1 STK10 TMED9 RMND5B RIPK1
PRP4K AL138831.1 H2BC12 EHMT2 TAP2 ENSG00000250264 SMIM29 SMIM29-AS1 KCNK5 GTPBP2 PRIM2 ENSG00000229862 HMGN3 SNX14 TRMT11 RNF146 ECHDC1 TBPL1 SGK1 PEX7 CHLSN TTYH3 AP5Z1 PSMA2 MRPL32
ENSG00000256646 PURB AC004854.2 ENSG00000289015 DLD PNPLA8 MEST CYREN AC083862.3 KMT2C ARHGEF10 SLC7A2 NUDT18 TACC1 SPIDR CEBPD GGH MTFR1 PDE7A ENSG00000272192 LOC124906712 NUDCD1 ENY2 RAD21 RAD21-AS1
MIR3610 DERL1 ZFAT ARHGAP39 JAK2 ERMP1 RPP25L ENSG00000180071 ENSG00000204860 SMC5 ENSG00000268364 NR4A3 FSD1L ELP1 ABITRAM TMEM245 SCAI HSPA5 HSPA5-DT SPTAN1 LOC101929270 DYNC2I2 IER5L NCS1 ASS1
NRARP MSL3 ENSG00000282840 BCOR UXT UXT-AS1 ENSG00000289245 VCF2 AMER1 AL356317.2 NONO PBDC1 BTK RPL36A RPL36A-HNRNPH2 CUL4B SSR4 IDH3G AGRN EFHD2 ID3 HMGCL PHACTR4 AL354919.2 KPNA6
ZMYM4 SNORD46 MMACHC CCDC163 RNF11 LOC101926907 DOCK7 DOCK7-DT DDAH1 PHGDH RNVU1-21 MIR5087 IL6R ARHGEF2-AS2 ETV3 PFDN2 NIT1 MPZL1 ABL2 PTPN14 MIA3 CNIH3 CNIH3-AS2 MCM10 PHYH
CSTF2T LRRC20 DNMBP SFR1 LOC124906938 PHRF1 BTBD10 AC021269.3 E2F8 ENSG00000270607 API5 PACSIN3 SLC43A1 PRDX5 TRMT112 ENSG00000278952 ANKRD13D RPS6KB2 ZC3H12C ALG9 MIR4492 ENSG00000149557 FOXJ2 DUSP16 EPS8
DENND5B PKP2 ENSG00000257718 YAF2 MAP3K12 ENSG00000258048 SH2B3 TBX3 BICDL1 ENSG00000286586 SPART-AS1 SPART GTF2F2 FAM124A ATP7B ALG11 CLN5 ENSG00000283208 BIVM ANKRD10 TRAJ7 SDR39U1 ENSG00000258744 RNU6-8 MIPOL1
DORIP1 ENSG00000258633 SUSD6 MTA1 MTA1-DT INAFM2 MAPDA LCMT2 SPG11 RAB27A CA12 PDCD7 NPTN AC090826.2 SCAPER ABHD17C MGRN1 CARHSP1-DT SEZ6L2 ASPHD1 TMEM219 MT1X ENSG00000259827 CIAO2B CES2
